precatalytic spliceosome
Mus musculus, Gene Ontology annotations

A spliceosomal complex that is formed by the recruitment of a preassembled U5-containing tri-snRNP to the prespliceosome. Although all 5 snRNPs are present, the precatalytic spliceosome is catalytically inactive. The precatalytic spliceosome includes many proteins in addition to those found in the associated snRNPs.

Identifier: GO:0071011
Parent terms: is a spliceosomal complex
Child terms with annotated genes: U2-type precatalytic spliceosome (53); U12-type precatalytic spliceosome (35)
Aspect: cellular component
Evidence codes: IBA biological aspect of ancestor; IEA electronic annotation; ISO sequence orthology

Genes annotated directly (1):
- Kin (Kin17 DNA and RNA binding protein): is active in, IEA; ISO

Genes annotated directly: part of, IEA; ISO (20):
- Ddx23 (DEAD box helicase 23)
- Lsm5 (LSM5 homolog, U6 small nuclear RNA and mRNA degradation associated)
- Lsm7 (LSM7 homolog, U6 small nuclear RNA and mRNA degradation associated)
- Prpf3 (pre-mRNA processing factor 3)
- Prpf6 (pre-mRNA splicing factor 6)
- Prpf8 (pre-mRNA processing factor 8)
- Rbm42 (RNA binding motif protein 42)
- Sf3a1 (splicing factor 3a, subunit 1)
- Sf3a3 (splicing factor 3a, subunit 3)
- Sf3b3 (splicing factor 3b, subunit 3)
- Sf3b6 (splicing factor 3B, subunit 6)
- Snrnp200 (small nuclear ribonucleoprotein 200 (U5))
- Snrnp40 (small nuclear ribonucleoprotein 40 (U5))
- Snrpa (small nuclear ribonucleoprotein polypeptide A)
- Snrpa1 (small nuclear ribonucleoprotein polypeptide A')
- Snrpb (small nuclear ribonucleoprotein B)
- Snrpb2 (U2 small nuclear ribonucleoprotein B)
- Snrpc (U1 small nuclear ribonucleoprotein C)
- Txnl4a (thioredoxin-like 4A)
- Usp39 (ubiquitin specific peptidase 39)

Genes annotated directly: part of, ISO (6):
Lsm6, Sf3b1, Snrpf, Sf3a2, Eftud2, Lsm4

Genes annotated directly: part of, IBA (5):
- Rbmx2 (RNA binding motif protein, X-linked 2)
- Smu1 (smu-1 suppressor of mec-8 and unc-52 homolog (C. elegans))
- Wbp4 (WW domain binding protein 4)
- Snrnp35 (small nuclear ribonucleoprotein 35 (U11/U12))
- Prpf38b (PRP38 pre-mRNA processing factor 38 (yeast) domain containing B)

Genes annotated directly: part of, IBA; IEA; ISO (15):
- Snrpd2 (small nuclear ribonucleoprotein D2)
- Prpf38a (PRP38 pre-mRNA processing factor 38 (yeast) domain containing A)
- Snrnp70 (small nuclear ribonucleoprotein 70 (U1))
- Snrnp27 (small nuclear ribonucleoprotein 27 (U4/U6.U5))
- Snu13 (SNU13 homolog, small nuclear ribonucleoprotein (U4/U6.U5))
- Sf3b2 (splicing factor 3b, subunit 2)
- Lsm3 (LSM3 homolog, U6 small nuclear RNA and mRNA degradation associated)
- Sart1 (squamous cell carcinoma antigen recognized by T cells 1)
- Prpf4 (pre-mRNA processing factor 4)
- Sf3b4 (splicing factor 3b, subunit 4)
- Snrpd3 (small nuclear ribonucleoprotein D3)
- Sf3b5 (splicing factor 3b, subunit 5)
- Phf5a (PHD finger protein 5A)
- Prpf31 (pre-mRNA processing factor 31)
- Lsm8 (LSM8 homolog, U6 small nuclear RNA associated)

Genes annotated directly: part of, IBA; ISO (4):
- Lsm2 (LSM2 homolog, U6 small nuclear RNA and mRNA degradation associated)
- Snrpg (small nuclear ribonucleoprotein polypeptide G)
- Snrpd1 (small nuclear ribonucleoprotein D1)
- Snrpe (small nuclear ribonucleoprotein E)

Further genes annotated to more specific terms (22):
- Bud13 (BUD13 homolog)
- Cenatac (centrosomal AT-AC splicing factor)
- Cwc22 (CWC22 spliceosome-associated protein)
- Cwc22rt3 (CWC22 spliceosome-associated protein, retrotransposed 3)
- Cwc27 (CWC27 spliceosome-associated protein)
- Dhx16 (DEAH-box helicase 16)
- Ik (IK cytokine)
- Magohb (mago homolog B, exon junction complex core component)
- Mfap1a (microfibrillar-associated protein 1A)
- Mfap1b (microfibrillar-associated protein 1B)
- Pdcd7 (programmed cell death 7)
- Prpf4b (pre-mRNA processing factor 4B)
- Rnf113a1 (ring finger protein 113A1)
- Rnf113a2 (ring finger protein 113A2)
- Scnm1 (sodium channel modifier 1)
- Snip1 (Smad nuclear interacting protein 1)
- Snrnp25 (small nuclear ribonucleoprotein 25 (U11/U12))
- Snrnp48 (small nuclear ribonucleoprotein 48 (U11/U12))
- Srrm2 (serine/arginine repetitive matrix 2)
- Txnl4b (thioredoxin-like 4B)
- Zmat2 (zinc finger, matrin type 2)
- Zmat5 (zinc finger, matrin type 5)
